GO term: AP-3 adaptor complex
Species: Xenopus laevis
Database: Gene Ontology annotations
Description: A heterotetrameric AP-type membrane coat adaptor complex that consists of beta3, delta, mu3 and sigma3 subunits and is found associated with endosomal membranes. AP-3 does not appear to associate with clathrin in all organisms. In at least humans, the AP-3 complex can be heterogeneric due to the existence of multiple subunit isoforms encoded by different genes (beta3A and beta3B, mu3A and mu3B, and sigma3A and sigma3B).
Identifier: GO:0030123
Parent terms: is a AP-type membrane coat adaptor complex
Aspect: cellular component
Evidence codes: IEA electronic annotation

Genes annotated directly: part of, IEA (6):
ap3b1.L, ap3b2.S, ap3d1.L, ap3d1.S, ap3s1.S, ap3s2.S
